serine deficiency
Homo sapiens, Harmonizome dataset DISEASES Text-mining Gene-Disease Association Evidence Scores

An amino acid metabolic disorder that has_material_basis_in defects in the biosynthesis of the amino acid L-serine. (Human Disease Ontology, DOID_0050721)

Set type: disease
Association: gene-disease associations from automated text-mining of biomedical literature
Measurement: association by text-mining

Genes (12):
PHGDH PSPH PSAT1 SRR SUOX BCAT1 TALDO1 ALDH5A1 SHMT1 GLUL SLC2A1 SYP
